Organism: Homo sapiens
Source: Harmonizome dataset HMDB Metabolites of Enzymes
Set type: metabolite
Association: protein-metabolite associations by manual literature curation
Measurement: association by literature curation

Genes (34):
- APOA1 (apolipoprotein A1)
- APOA4 (apolipoprotein A4)
- APOA5 (apolipoprotein A5)
- APOB (apolipoprotein B)
- APOC3 (apolipoprotein C3)
- APOE (apolipoprotein E)
- CD36 (CD36 molecule (CD36 blood group))
- CEL (carboxyl ester lipase)
- CES1 (carboxylesterase 1)
- CETP (cholesteryl ester transfer protein)
- CPT1A (carnitine palmitoyltransferase 1A)
- CPT1B (carnitine palmitoyltransferase 1B)
- CPT2 (carnitine palmitoyltransferase 2)
- DGAT1 (diacylglycerol O-acyltransferase 1)
- DGAT2 (diacylglycerol O-acyltransferase 2)
- LIPA (lipase A, lysosomal acid type)
- LIPC (lipase C, hepatic type)
- LIPE (lipase E, hormone sensitive type)
- LIPF (lipase F, gastric type)
- LIPG (lipase G, endothelial type)
- LPL (lipoprotein lipase)
- MGLL (monoglyceride lipase)
- MOGAT1 (monoacylglycerol O-acyltransferase 1)
- MOGAT2 (monoacylglycerol O-acyltransferase 2)
- MOGAT3 (monoacylglycerol O-acyltransferase 3)
- MTTP (microsomal triglyceride transfer protein)
- P4HB (prolyl 4-hydroxylase subunit beta)
- PLB1 (phospholipase B1)
- PNLIP (pancreatic lipase)
- PNLIPRP1 (pancreatic lipase related protein 1)
- PNLIPRP2 (pancreatic lipase related protein 2 (gene/pseudogene))
- PNPLA3 (patatin like domain 3, 1-acylglycerol-3-phosphate O-acyltransferase)
- PNPLA4 (patatin like domain 4, phospholipase and triacylglycerol lipase)
- SLC27A1 (solute carrier family 27 member 1)

Set: TG(24:1(15Z)/18:2(9Z,12Z)/22:2(13Z,16Z))
Link: http://www.hmdb.ca/metabolites/HMDB52163
